GO term: chondrocyte development
Species: Homo sapiens
Database: Gene Ontology annotations
Description: The process whose specific outcome is the progression of a chondrocyte over time, from its commitment to its mature state. Chondrocyte development does not include the steps involved in committing a chondroblast to a chondrocyte fate.
Identifier: GO:0002063
Parent terms: is a cell development; part of chondrocyte differentiation
Child terms with annotated genes: chondrocyte hypertrophy (3); chondrocyte development involved in endochondral bone morphogenesis (4)
Aspect: biological process
Evidence codes: IEA electronic annotation; IMP mutant phenotype; ISS sequence or structural similarity

Genes annotated directly (6):
- BMPR1B (bone morphogenetic protein receptor type 1B): involved in, ISS
- BMPR2 (bone morphogenetic protein receptor type 2): involved in, IMP PMID:9442116
- EIF2AK3 (eukaryotic translation initiation factor 2 alpha kinase 3): involved in, ISS
- RARG (retinoic acid receptor gamma): involved in, IEA
- SULF1 (sulfatase 1): involved in, ISS; IEA
- SULF2 (sulfatase 2): involved in, ISS; IEA

Further genes annotated to more specific terms (3):
- SOX9 (SRY-box transcription factor 9)
- CTDSPL2 (CTD small phosphatase like 2)
- TSKU (tsukushi, small leucine rich proteoglycan)
